# developmental and epileptic encephalopathy 72

Organism: Rattus norvegicus
Source: Rat Genome Database disease ontology annotations
Evidence codes: ISO sequence orthology

A developmental and epileptic encephalopathy characterized by onset around 5 months of age of infantile spasms, hypsarrhythmia on EEG, and severely delayed psychomotor development with impaired or absent walking and language skills that has material basis in heterozygous mutation in the NEUROD2 gene on chromosome 17q12.

Genes annotated directly (1):
- Neurod2 (neuronal differentiation 2): ISO from OMIM; ISO from ClinVar PMID:18274675

Identifier: DOID:0112208
Synonyms: DEE72; early infantile epileptic encephalopathy 72; EIEE72; NEUROD2-RELATED CONDITION
Parent terms: is a early infantile epileptic encephalopathy; is a autosomal dominant disease; is a developmental and epileptic encephalopathy
